Organism: Caenorhabditis elegans
Source: WormEnrichr library GO Biological Process GeneRIF
Set type: genes linked to the term through PubMed papers that mention both

Genes (9):
fzr-1 gsp-1 gsp-2 lin-23 sas-4 sas-5 sel-10 sep-1 zyg-1

Gene list: regulation of centrosome duplication (GO:0010824)
